DPH2
Homo sapiens, miEAA, miRTarBase mature

microRNAs (30):
hsa-miR-3689b-3p hsa-miR-7106-5p hsa-miR-6779-5p hsa-miR-4763-3p hsa-miR-6836-5p hsa-miR-6785-5p hsa-miR-6799-5p hsa-miR-6871-5p hsa-miR-3689c hsa-miR-4736 hsa-miR-149-3p hsa-miR-1207-5p hsa-miR-6798-5p hsa-miR-4728-5p hsa-miR-4525 hsa-miR-6883-5p hsa-miR-6132 hsa-miR-5010-5p hsa-miR-377-5p hsa-miR-1273h-5p hsa-miR-615-3p hsa-miR-4716-3p hsa-miR-3689a-3p hsa-miR-7150 hsa-miR-1909-3p
hsa-miR-6086 hsa-miR-6780a-5p hsa-miR-30b-3p hsa-miR-6722-3p hsa-miR-6794-5p
